cellular response to oxygen levels
Homo sapiens, Gene Ontology annotations

Any process that results in a change in state or activity of a cell (in terms of movement, secretion, enzyme production, gene expression, etc.) as a result of a stimulus reflecting the presence, absence, or concentration of oxygen.

Identifier: GO:0071453
Parent terms: is a response to oxygen levels; is a cellular response to chemical stimulus
Child terms with annotated genes: cellular response to decreased oxygen levels (140); cellular response to increased oxygen levels (12)
Aspect: biological process
Evidence codes: IEA electronic annotation; IMP mutant phenotype

Genes annotated directly (4):
- LPAR1 (lysophosphatidic acid receptor 1): involved in, IEA
- NDUFS2 (NADH:ubiquinone oxidoreductase core subunit S2): involved in, IMP PMID:30922174; IEA
- POU4F2 (POU class 4 homeobox 2): involved in, IEA
- UCK2 (uridine-cytidine kinase 2): involved in, IEA

Further genes annotated to more specific terms (151):
UBQLN1, CBL, EEF2K, PRKAA1, MSTN, PDK1, PMAIP1, KCND2, ERO1A, BECN1, MDM2, MIR140, ACAA2, KCNK2, NOP53, CITED2, ATP6V0A2, STC2, DNMT3A, EGLN1, ATP6AP1, SLC29A1, HP1BP3, TP53, EGLN2,
SUV39H2, RGCC, FOS, STC1, CYBB, FAM162A, STUB1, ATG7, MYC, MDM4, ADO, BNIP3, CCNA2, S100B, NPEPPS, HYOU1, TERT, RTN4, TWIST1, SIRT4, CASR, NGB, SCN2A, MIR210, HIF1A,
SIRT1, MAP3K7, HILPDA, SLC2A4, EDN1, CFLAR, PIN1, VEGFA, ATP6V1A, MTOR, PICK1, SLC9A1, VHL, CCND1, NOTCH1, ZFP36L1, LCN2, UCN3, SUV39H1, EGLN3, CBS, MIR106B, TIGAR, RORA, PTGIS,
HIPK2, LMNA, CPEB4, NONO, BBC3, MT3, MIR17, TREM2, AK4, RPTOR, PDK3, CA3, MLST8, NKX3-1, JUND, BNIP3L, GATA6, CPEB1, MIR214, FABP1, P4HB, ATF2, COXFA4L2, HSP90AA1, PPARG,
NFE2L2, MALAT1, MIR146A, ATF4, ATP6V1G1, BMP7, MGARP, EPAS1, CCNB1, ANGPT4, TBL2, TSC1, BAD, PINK1, ENDOG, TGFB1, OPRD1, INHBA, VMA22, NDRG1, MIR448, SFRP1, FMN2, PGK1, DDR2,
KCNK3, AQP3, FOXO1, ATP6V0D1, AQP1, ARNT, E2F1, CAV1, IRAK1, AIFM1, FGFR2, SLC8A3, FAS, MIR20A, CLCA1, MPL, ADAM8, SIRT2, MIR34A, CPEB2, VMA12, PTGS2, MAP1LC3A, ANKRD1, DRAM1,
PTPN1
